# resistance to amiloride

Organism: Schizosaccharomyces pombe
Source: PomBase single-locus phenotype annotations

An increased chemical resistance phenotype observed in the vegetative growth phase of the life cycle in which cells grow in the presence of a higher concentration of amiloride than normal.

Genes whose perturbation gives this phenotype (2):
- bsu1 (vitatmin B6 import carrier Bsu1): bsu1delta (deletion, cell growth assay) PMID:8675019; bsu1delta (deletion, cell growth assay) PMID:15701794; bsu1delta (deletion, cell growth assay) PMID:8246883; 2 more
- ste20 (target of rapamycin complex 2 subunit ste20): ste20-3 (unknown, Not assayed or wild type, cell growth assay) PMID:10467002; ste20delta (deletion, cell growth assay) PMID:10467002

Identifier: FYPO:0000125
Synonyms: resistance to amiloride during vegetative growth; resistant to amiloride
Parent terms: is a increased resistance to chemical during vegetative growth
